ribonucleoside diphosphate metabolic process
Escherichia coli K-12, Gene Ontology annotations

The chemical reactions and pathways involving a ribonucleoside diphosphate, a compound consisting of a nucleobase linked to a ribose sugar esterified with diphosphate on the sugar.

Identifier: GO:0009185
Synonyms: ribonucleoside diphosphate metabolism
Parent terms: is a nucleoside diphosphate metabolic process
Child terms with annotated genes: purine ribonucleoside diphosphate metabolic process (17); ribonucleoside diphosphate biosynthetic process (3); ribonucleoside diphosphate catabolic process (15); pyrimidine ribonucleoside diphosphate metabolic process (1)
Aspect: biological process
Evidence codes: IDA direct assay

Genes annotated directly (2):
- nrdA (ribonucleoside-diphosphate reductase 1 subunit alpha): involved in, IDA PMID:9395490
- nrdB (ribonucleoside-diphosphate reductase 1 subunit beta): involved in, IDA PMID:9395490

Complexes and other annotated entities (1):
- Ribonucleoside-diphosphate reductase 1 complex: involved in, IDA PMID:9395490

Further genes annotated to more specific terms (18):
adk eno fbaA gapA glk gmk gpmA gpmM mdh pfkA pfkB pgi pgk pykA pykF pyrH tpiA ytjC
